microRNA set: GO0032811 negative regulation of epinephrine secretion
Species: Mus musculus
Database: miEAA, miRWalk GO mature

microRNAs (3):
mmu-miR-24-3p, mmu-miR-7b-5p, mmu-miR-425-5p
